Organism: Homo sapiens
Source: Harmonizome dataset GO Biological Process Annotations 2023
Set type: biological process
Association: gene-biological process associations from curated gene annotations
Measurement: association by literature curation

Genes (7):
- TREM2 (triggering receptor expressed on myeloid cells 2)
- PRKCH (protein kinase C eta)
- DLL1 (delta like canonical Notch ligand 1)
- CCL2 (C-C motif chemokine ligand 2)
- PRKCA (protein kinase C alpha)
- PRKCD (protein kinase C delta)
- PRKCI (protein kinase C iota)

Set: regulation of glial cell apoptotic process
Any process that modulates the frequency, rate, or extent of glial cell apoptotic process. (Gene Ontology, GO_0034350)
Link: http://amigo.geneontology.org/amigo/term/GO_0034350
